Organism: Bos taurus
Source: Gene Ontology annotations
Aspect: molecular function
Evidence codes: IBA biological aspect of ancestor; IEA electronic annotation; ISS sequence or structural similarity

Genes annotated directly (5):
- RRS1 (ribosome biogenesis regulator 1 homolog): enables, IEA; ISS
- RPF2 (ribosome production factor 2 homolog): enables, ISS
- TST (thiosulfate sulfurtransferase): enables, ISS
- MRPL18 (mitochondrial ribosomal protein L18): enables, ISS; IBA
- NOP53 (NOP53 ribosome biogenesis factor): enables, IBA; IEA

Genes annotated directly: enables, IEA (4):
- MDM2 (MDM2 proto-oncogene)
- G3N1F5
- G3MYE2
- RPL5 (ribosomal protein L5)

GO term: 5S rRNA binding
Binding to a 5S ribosomal RNA, the smallest RNA constituent of a ribosome.
Identifier: GO:0008097
Parent terms: is a rRNA binding
